# X-linked agammaglobulinemia

Organism: Homo sapiens
Source: Rat Genome Database disease ontology annotations
Evidence codes: EXP inferred from experiment; IAGP association of genotype and phenotype; IMP mutant phenotype; ISS sequence or structural similarity

An agammaglobulinemia that is that has material basis in a mutation in the Bruton's tyrosine kinase (BTK) gene on the X chromosome resulting in X-linked agammaglobulinemia type 1, which is an immunodeficiency characterized by the failure to produce mature B lymphocytes, and associated with a failure of Ig heavy chain rearrangement.

Genes annotated directly (2):
- BTK (Bruton tyrosine kinase): EXP from CTD PMID:41033468; IAGP from ClinVar; IAGP from OMIM; 33 more | ameliorates, IMP PMID:15142874; IMP PMID:20574453
- PIK3R1 (phosphoinositide-3-kinase regulatory subunit 1): ISS from MouseDO

Further genes annotated to more specific terms (1):
SH3KBP1

Identifier: DOID:14179
Synonyms: agammaglobulinemia, Bruton tyrosine kinase; agammaglobulinemia, BTK; AGAMMAGLOBULINEMIA, X-LINKED, TYPE 1; Agammaglobulinemia, X-Linked, Type I; AGMX1; Bruton's agammaglobulinaemia
Parent terms: is a X-linked recessive disease; is a agammaglobulinemia
Child terms with annotated genes: immunodeficiency 61 (1)
